Organism: Danio rerio
Source: FishEnrichr library GO Biological Process GeneRIF Predicted zscore
Set type: genes predicted for the term from their co-expression with genes already linked to it

Genes (111):
- akap12b (A-kinase anchoring protein 12b)
- apela (apelin receptor early endogenous ligand)
- arf5 (ADP-ribosylation factor 5)
- asb11 (ankyrin repeat and SOCS box containing 11)
- aspm (assembly factor for spindle microtubules)
- aurka (aurora kinase A)
- avd (avidin)
- axin1 (axin 1)
- bmp2b (bone morphogenetic protein 2b)
- brd2a (bromodomain containing 2a)
- ccnd1 (cyclin D1)
- ccne1 (cyclin E1)
- cdc25b (cell division cycle 25B)
- cdh1 (cadherin 1, type 1, E-cadherin (epithelial))
- cdk2 (cyclin dependent kinase 2)
- cdk9 (cyclin dependent kinase 9)
- cdt1 (chromatin licensing and DNA replication factor 1)
- cenpw (centromere protein W)
- chd7 (chromodomain helicase DNA binding protein 7)
- cnot8 (CCR4-NOT transcription complex, subunit 8)
- ctcf (CCCTC-binding factor (zinc finger protein))
- ctnna1 (catenin alpha 1)
- cxcr4a (C-X-C motif chemokine receptor 4a)
- cyp26a1 (cytochrome P450 family 26 subfamily A member 1)
- ddx27 (DEAD-box helicase 27)
- ddx39ab (DExD-box helicase 39Ab)
- desi2 (desumoylating isopeptidase 2)
- dhx16 (DEAH-box helicase 16)
- dkc1 (dyskerin pseudouridine synthase 1)
- dtl (denticleless E3 ubiquitin protein ligase adapter)
- dvl2 (dishevelled segment polarity protein 2)
- eif4ebp3l (eukaryotic translation initiation factor 4E binding protein 3, like)
- elavl1a (ELAV like RNA binding protein 1a)
- elavl2 (ELAV like RNA binding protein 2)
- etv4 (ETS variant transcription factor 4)
- ezh2 (enhancer of zeste 2 polycomb repressive complex 2 subunit)
- fbl (fibrillarin rRNA 2'-O-methyltransferase)
- foxh1 (forkhead box H1)
- gdf3 (growth differentiation factor 3)
- gdf9 (growth differentiation factor 9)
- gna13b (G protein subunit alpha 13b)
- gspt1l (G1 to S phase transition 1, like)
- hcfc1a (host cell factor C1a)
- hdac1 (histone deacetylase 1)
- her5 (hairy-related 5)
- her7 (hairy and enhancer of split related-7)
- id1 (inhibitor of DNA binding 1, HLH protein)
- ippk (inositol-pentakisphosphate 2-kinase)
- irag2 (inositol 1,4,5-triphosphate receptor associated 2)
- kri1 (KRI1 homolog)
- larp7 (La ribonucleoprotein 7, transcriptional regulator)
- lbr (lamin B receptor)
- mapk14a (mitogen-activated protein kinase 14a)
- metap2b (methionyl aminopeptidase 2b)
- mych (myelocytomatosis oncogene homolog)
- naa10 (N-alpha-acetyltransferase 10, NatA catalytic subuni)
- nanog (nanog homeobox)
- ncapd2 (non-SMC condensin I complex, subunit D2)
- ncaph (non-SMC condensin I complex, subunit H)
- nolc1 (nucleolar and coiled-body phosphoprotein 1)
- nucleolin (nucleolin multifunctional protein)
- nusap1 (nucleolar and spindle associated protein 1)
- pak4 (p21 protein (Cdc42/Rac)-activated kinase 4)
- pcna (proliferating cell nuclear antigen)
- pias4a (protein inhibitor of activated STAT, 4a)
- pip5k1aa (phosphatidylinositol-4-phosphate 5-kinase, type I, alpha, a)
- piwil2 (piwi-like RNA-mediated gene silencing 2)
- plrg1 (pleiotropic regulator 1)
- polm (polymerase (DNA directed), mu)
- pou5f3 (POU domain, class 5, transcription factor 3)
- prim1 (DNA primase subunit 1)
- prmt6 (protein arginine methyltransferase 6)
- rab8a (RAB8A, member RAS oncogene family)
- rac1a (Rac family small GTPase 1a)
- racgap1 (Rac GTPase activating protein 1)
- rap1aa (RAP1A, member of RAS oncogene family a)
- rarab (retinoic acid receptor, alpha b)
- ror2 (receptor tyrosine kinase-like orphan receptor 2)
- ruvbl1 (RuvB-like AAA ATPase 1)
- ruvbl2 (RuvB-like AAA ATPase 2)
- ryk (receptor like tyrosine kinase)
- sae1 (SUMO1 activating enzyme subunit 1)
- sall4 (spalt-like transcription factor 4)
- slc16a1b (solute carrier family 16 member 1b)
- slc43a1a (solute carrier family 43 member 1a)
- smad5 (SMAD family member 5)
- smarca4a (SWI/SNF related BAF chromatin remodeling complex subunit ATPase 4a)
- smyd5 (SMYD family member 5)
- snai1a (snail family zinc finger 1a)
- snu13b (SNU13 homolog, small nuclear ribonucleoprotein b (U4/U6.U5))
- snw1 (SNW domain containing 1)
- sox11b (SRY-box transcription factor 11b)
- sox19a (SRY-box transcription factor 19a)
- sox3 (SRY-box transcription factor 3)
- sp5l (Sp5 transcription factor-like)
- ssrp1a (structure specific recognition protein 1a)
- stm (starmaker)
- tbx16 (T-box transcription factor 16)
- tcf3a (transcription factor 3a)
- tdgf1 (teratocarcinoma-derived growth factor 1)
- tor1 (torsin family 1)
- tp53 (tumor protein p53)
- tsen54 (TSEN54 tRNA splicing endonuclease subunit)
- ttk (ttk protein kinase)
- uhrf1 (ubiquitin-like with PHD and ring finger domains 1)
- unga (uracil DNA glycosylase a)
- vgll4l (vestigial like 4 like)
- vox (ventral homeobox)
- vrtn (vertebrae development associated)
- wdr36 (WD repeat domain 36)
- wee1 (WEE1 G2 checkpoint kinase)

Gene list: sister chromatid cohesion (GO:0007062)
